# RAB17

Organism: Homo sapiens
Source: miEAA, miRTarBase mature

microRNAs (19):
- hsa-miR-198
- hsa-miR-3183
- hsa-miR-365a-5p
- hsa-miR-365b-5p
- hsa-miR-3667-3p
- hsa-miR-4652-5p
- hsa-miR-4706
- hsa-miR-4723-3p
- hsa-miR-4749-5p
- hsa-miR-5003-3p
- hsa-miR-500a-5p
- hsa-miR-6734-3p
- hsa-miR-6769b-3p
- hsa-miR-6780a-3p
- hsa-miR-6817-3p
- hsa-miR-6868-3p
- hsa-miR-6881-3p
- hsa-miR-7111-3p
- hsa-miR-744-5p
